Organism: Homo sapiens
Source: Gene Ontology annotations
Aspect: biological process
Evidence codes: IDA direct assay; IEA electronic annotation; ISS sequence or structural similarity; NAS non-traceable author statement

Genes annotated directly (4):
- CHPT1 (choline phosphotransferase 1): involved in, IDA PMID:10893425
- LPCAT2 (lysophosphatidylcholine acyltransferase 2): involved in, ISS; IEA
- PLA2G4A (phospholipase A2 group IVA): involved in, NAS PMID:9430701; IEA
- PLA2G4C (phospholipase A2 group IVC): involved in, IDA PMID:19501189

GO term: platelet activating factor biosynthetic process
The chemical reactions and pathways resulting in the formation of platelet activating factor, 1-O-alkyl-2-acetyl-sn-glycerol 3-phosphocholine, where alkyl = hexadecyl or octadecyl. Platelet activating factor is an inflammatory mediator released from a variety of cells in response to various stimuli.
Identifier: GO:0006663
Synonyms: PAF biosynthesis; PAF biosynthetic process; platelet activating factor anabolism; platelet activating factor biosynthesis; platelet activating factor formation; platelet activating factor synthesis
Parent terms: is a ether lipid biosynthetic process; is a platelet activating factor metabolic process; is a glycerophospholipid biosynthetic process
